17617570-Table2
Homo sapiens, Harmonizome dataset GeneSigDB Published Gene Signatures

Study: PMID:17617570
Link: http://genesigdb.org/genesigdb/signaturedetail.jsp?signatureId=17617570-Table2
Set type: PubMedID
Association: gene-PubMedID associations by PubMedID of publication reporting gene signature
Measurement: association by data aggregation

Genes (55):
- MMP8 (matrix metallopeptidase 8)
- HOPX (HOP homeobox)
- CDO1 (cysteine dioxygenase type 1)
- STMN2 (stathmin 2)
- WNT11 (Wnt family member 11)
- SPIC (Spi-C transcription factor)
- CDHR1 (cadherin related family member 1)
- LYVE1 (lymphatic vessel endothelial hyaluronan receptor 1)
- GBX2 (gastrulation brain homeobox 2)
- ISL1 (ISL LIM homeobox 1)
- RND3 (Rho family GTPase 3)
- CXCL1 (C-X-C motif chemokine ligand 1)
- CTHRC1 (collagen triple helix repeat containing 1)
- ALCAM (activated leukocyte cell adhesion molecule)
- ELOVL2 (ELOVL fatty acid elongase 2)
- KCNE4 (potassium voltage-gated channel subfamily E regulatory subunit 4)
- RBP4 (retinol binding protein 4)
- MFAP5 (microfibril associated protein 5)
- ANXA1 (annexin A1)
- OSR1 (odd-skipped related transcription factor 1)
- KCND3 (potassium voltage-gated channel subfamily D member 3)
- VWF (von Willebrand factor)
- RELN (reelin)
- CD34 (CD34 molecule)
- ITGA6 (integrin subunit alpha 6)
- TNFSF11 (TNF superfamily member 11)
- IL6 (interleukin 6)
- TLE1 (TLE family member 1, transcriptional corepressor)
- CLEC3B (C-type lectin domain family 3 member B)
- TAF7 (TATA-box binding protein associated factor 7)
- AGTR2 (angiotensin II receptor type 2)
- PNLIPRP1 (pancreatic lipase related protein 1)
- DAPK1 (death associated protein kinase 1)
- RAPGEF5 (Rap guanine nucleotide exchange factor 5)
- BTG1 (BTG anti-proliferation factor 1)
- CTNNAL1 (catenin alpha like 1)
- MYC (MYC proto-oncogene, bHLH transcription factor)
- PRRX1 (paired related homeobox 1)
- NFKBIZ (NFKB inhibitor zeta)
- MEOX2 (mesenchyme homeobox 2)
- CCL7 (C-C motif chemokine ligand 7)
- ANGPT2 (angiopoietin 2)
- HOXC9 (homeobox C9)
- CCL11 (C-C motif chemokine ligand 11)
- CCN3 (cellular communication network factor 3)
- CYP1B1 (cytochrome P450 family 1 subfamily B member 1)
- EBF3 (EBF transcription factor 3)
- H1-4 (H1.4 linker histone, cluster member)
- AOC3 (amine oxidase copper containing 3)
- ADAM22 (ADAM metallopeptidase domain 22)
- DPT (dermatopontin)
- ETV5 (ETS variant transcription factor 5)
- CCL2 (C-C motif chemokine ligand 2)
- HOXA9 (homeobox A9)
- EGR2 (early growth response 2)
